negative regulation of imaginal disc-derived wing vein specification
Drosophila melanogaster, Gene Ontology annotations

Any process that stops, prevents, or reduces the frequency, rate or extent of imaginal disc-derived wing vein specification.

Identifier: GO:0110109
Parent terms: is a negative regulation of multicellular organismal process; is a regulation of imaginal disc-derived wing vein specification
Regulates: negatively regulates imaginal disc-derived wing vein specification
Aspect: biological process
Evidence codes: IMP mutant phenotype

Genes annotated directly (3):
- AdamTS-B (ADAM metallopeptidase with thrombospondin type 1 motif B): involved in, IMP PMID:30296002
- asRNA:bsAS (blistered anti-sense lncRNA): involved in, IMP PMID:33370262
- sty (sprouty): involved in, IMP PMID:10226010; IMP PMID:10457022
